Set: GOBP_PYRIMIDINE_RIBONUCLEOTIDE_METABOLIC_PROCESS
Species: Mus musculus
Database: MSigDB 2026.2.Mm, GO biological process
Description: pyrimidine ribonucleotide metabolic process
Exact source: GO:0009218

Members (34):
Upb1, Cda, Dck, Uprt, Dpys, Nme6, Upp2, Umps, Entpd7, Nt5c, Ak9, Ak3, Uck1, Entpd6, Nme1, Entpd4, Dpyd, Uck2, Nme9, Ctps2, Nme2, Nme3, Upp1, Nt5m, Nme4,
Nme7, Ctps1, Nt5c3, Cad, Nme5, Cmpk1, Dhodh, Entpd5, Uckl1
